Phenotype: cell cycle arrest
Species: Caenorhabditis elegans
Database: WormBase phenotype annotations
Description: Cells of the animals cease during one of its replicative phases (G1, S, G2, M).
Identifier: WBPhenotype:0001392
Parent terms: is a cell cycle progression variant

Genes whose perturbation gives this phenotype (5):
- hus-1 (Checkpoint protein): (allele) WBPaper00005597
- fcd-2 (FANCD2): (allele) WBPaper00028819
- zen-4 (Kinesin-like protein): (allele) WBPaper00039834
- cdk-1 (Cyclin-dependent kinase 1): (RNAi) WBPaper00048780
- lmn-1 (Lamin-1): (RNAi) WBPaper00004416
